Organism: Homo sapiens
Source: Enrichr library Rummagene signatures
Set type: gene sets mined from supplementary tables of open-access papers
Resource: https://rummagene.com/

Labelled down (1448):
AAMDC, ABAT, ABCA4, ABCG2, ABCG4, ABCG5, ABCG8, ABHD14A, ABHD4, ABHD5, ABHD6, ABHD8, ABI3BP, ABLIM1, ABTB3, ACAA1, ACACB, ACAD11, ACADL, ACADM, ACADS, ACADSB, ACADVL, ACAT1, ACBD4,
ACE, ACE2, ACER1, ACER2, ACKR3, ACO1, ACO2, ACOT11, ACOX1, ACOX2, ACOX3, ACSF2, ACSS2, ACTR1B, ACY1, ACY3, ADA, ADAMTS1, ADAMTSL1, ADARB2, ADGRG4, ADH7, ADHFE1, ADI1, ADRA1D,
ADRB2, ADTRP, AHNAK, AIF1L, AK5, AKR1B10, AKR1B15, AKR1C1, AKR1C2, AKR1C3, AKR1C4, AKR7A2, AKR7A3, AKR7L, ALAD, ALDH2, ALDH3A1, ALDH3A2, ALDH3B2, ALDH6A1, ALDH9A1, ALDOB, ALDOC, ALKAL2, ALKBH7,
ALOX12, ALOX15B, ALPG, ALPI, ALPP, AMN, AMPD1, AMT, AMTN, ANAPC16, ANG, ANGPT1, ANGPTL6, ANK3, ANKRD35, ANKRD40CL, ANKRD53, ANKRD9, ANO10, ANO7, ANPEP, ANXA1, ANXA8, ANXA8L1, APOA1,
APOA4, APOB, APOBEC1, APOBEC2, APOC3, AQP11, AQP3, AQP4, AQP7, AQP7B, AQP7P3, ARC, ARG2, ARHGAP10, ARHGEF37, ARHGEF4, ARL3, ARL4D, ARL6IP4, ARRB1, ARRDC4, ARSA, ASAH2, ASB16, ASCC2,
ASPA, ASPG, ASTN2, ATF3, ATF4, ATG4D, ATG9B, ATL2, ATOSA, ATOSB, ATP12A, ATP1B2, ATP2B2, ATP4A, ATP4B, ATP5MC2, ATP5PF, ATP5PO, ATP6V0D1, ATP6V1G2, ATPAF1, AVPI1, B3GALT4, B3GAT1, B3GNT8,
BAALC, BAD, BAG3, BAIAP2, BARX2, BBOX1, BCAR3, BCAS1, BCKDHA, BCL2L2, BCO1, BCO2, BDH2, BDKRB1, BEX4, BGLAP, BHLHA15, BLOC1S1, BLVRB, BMP6, BNIP3, BNIPL, BORCS8-MEF2B, BPHL, BPIFB2,
BRK1, BST1, BTC, BTD, BTG2, C1QL1, C2CD2L, C8G, CA1, CA11, CA14, CA2, CA7, CAB39L, CABCOCO1, CABP7, CACFD1, CACNB2, CADM2, CADM3, CADM4, CALCOCO1, CALM1, CAMK2A, CAMK2G,
CAPN13, CAPN9, CAPNS2, CAST, CASTOR1, CASZ1, CAT, CBR1, CBR3, CBX7, CBY1, CCDC107, CCDC110, CCDC120, CCDC13, CCDC146, CCDC159, CCDC69, CCDC85C, CCKBR, CCN5, CCNDBP1, CCNG2, CCR10, CD36,
CDA, CDC42EP2, CDH8, CDHR2, CDHR3, CDHR5, CDIP1, CDK20, CDKN1A, CDKN2A, CDKN2B, CEACAM18, CEACAM20, CEBPD, CEND1, CERS3, CES2, CFAP20DC, CFD, CGNL1, CHAD, CHADL, CHKB, CHMP1B, CHMP2A,
CHMP6, CHODL, CHP2, CHRM4, CIDEB, CIDEC, CITED2, CKB, CKM, CKMT2, CLCA1, CLCA4, CLDN15, CLDND1, CLEC3B, CLIC3, CLPS, CLTB, CMC4, CMTM5, CNFN, CNGA1, CNTFR, CNTN3, CNTNAP3,
CNTNAP3B, CNTNAP3C, COL4A5, COL4A6, COMMD1, CORO6, COX5B, COX6A1, COX6B1, COX7A1, COX7B, COX8A, COXFA4, COXFA4L2, CPA2, CPA4, CPB1, CPEB2, CPEB3, CPEB4, CPNE5, CPTP, CRABP2, CRADD, CRAT,
CRCT1, CREB3L3, CRELD1, CRHBP, CROT, CRY2, CRYAB, CRYBG2, CRYL1, CSRNP1, CSTA, CSTB, CTNNBIP1, CTRC, CTTNBP2, CWH43, CXCL14, CXCR2, CYB5A, CYB5R1, CYBRD1, CYP11A1, CYP1A1, CYP27A1, CYP2C18,
CYP2C19, CYP2C9, CYP2D6, CYP2D7, CYP2J2, CYP4B1, CYP4F22, CYP4F3, CYSRT1, CYSTM1, DAB1, DBNL, DBP, DCAF11, DCTN2, DCTN3, DEFA5, DENND2C, DERL3, DGAT1, DGKA, DGKB, DGKD, DGKG, DGLUCY,
DHCR24, DHDH, DHRS1, DHRS11, DHRS7, DISP1, DLK2, DMAC1, DMRTA1, DNAJB9, DNAJC18, DNAJC28, DNAJC4, DNASE1, DNASE1L3, DOCK3, DOCK9, DOP1B, DPP4, DPP6, DPT, DSC2, DSC3, DSG1, DSG3,
DSP, DSTN, DUOX1, DUOXA1, DUSP1, DUSP5, EAF2, ECHDC2, ECM1, ECRG4, ECSIT, EDN2, EDN3, EEIG1, EFS, EGR1, EHD3, EIF3K, EIF4E3, ELL2, ELOVL4, EMILIN3, EML5, EMP1, EMP2,
ENDOU, ENHO, ENPEP, ENPP3, ENPP6, ENPP7, ENTPD3, ENTPD5, EPB41L3, EPHA6, EPHX1, EPHX2, EPHX3, EPM2A, EPN3, EPS8L1, EPS8L2, ERICH4, ERO1B, ERRFI1, ESRRG, ETFDH, ETNK2, ETNPPL, ETV2,
ETV3, EVPL, EXOC6B, F11, FA2H, FABP1, FABP2, FABP5, FABP5P3, FADS6, FAHD2A, FAHD2B, FAM107A, FAM110C, FAM117A, FAM131A, FAM13A, FAM161B, FAM174A, FAM219B, FAM227B, FAM229B, FAM25A, FAM25C, FAM25G,
FAM3B, FAM3D, FAT2, FAT3, FBP1, FBP2, FBXL15, FBXO27, FBXO3, FBXO8, FBXO9, FBXW5, FETUB, FGFBP1, FGL2, FICD, FIS1, FKBP11, FKBP1B, FKBP5, FKBP8, FLRT1, FLVCR2, FMO4, FMO5,
FNDC4, FNDC5, FOS, FOSB, FOSL2, FOXF2, FOXI2, FOXN1, FRAT1, FRMD4B, FUNDC2, FXYD1, FXYD6, FXYD6P3, G6PC1, GABARAP, GABARAPL1, GABARAPL3, GADD45B, GADD45G, GALE, GALT, GAST, GCNT2, GCNT4,
GCOM1, GDF7, GDPD2, GDPD3, GFOD1, GFRA2, GFRA3, GGN, GGT6, GHRL, GID4, GIP, GJB2, GJB6, GKN1, GKN2, GLCCI1, GLOD5, GLRX, GLTP, GLUL, GMPPB, GNA11, GNA15, GNG12,
GNG3, GNG7, GNMT, GNRHR, GPD1, GPD1L, GPER1, GPM6A, GPM6B, GPR108, GPR15, GPR155, GPR157, GPRC5D, GPT, GPX3, GRHL1, GRHL3, GRIA4, GRIK1, GRIK2, GRP, GRPEL2, GSDMC, GSN,
GSTA1, GSTA2, GSTA3, GSTA5, GSTM1, GSTM2, GSTM3, GSTM5, GUCA2A, GUCA2B, GUCD1, GYS2, H2AJ, HACL1, HACL2, HADH, HADHA, HADHB, HAGH, HAPLN4, HBA1, HBA2, HBB, HBD, HCAR2,
HCAR3, HDAC5, HEBP1, HERPUD1, HIF3A, HIGD1A, HK1, HLF, HMGCL, HMGCLL1, HOMEZ, HOPX, HOXA4, HPCAL4, HPGD, HPSE2, HRCT1, HRH2, HSD17B2, HSD17B8, HSPA2, HSPB8, HTR1B, HTR4, HYI,
ID1, ID3, ID4, IDNK, IFI27, IFI27L1, IFI27L2, IFTAP, IGFBP6, IGSF11, IGSF3, IKZF2, IL11RA, IL17D, IL17RC, IL1RN, IL20RB, IL36RN, IMPA2, INA, INKA1, INO80C, INPP5A, INPP5J, IP6K3,
IRF4, ISG20, ITPKA, IZUMO4, JCHAIN, JDP2, JMJD7-PLA2G4B, JOSD2, JSRP1, JUN, JUNB, JUND, KANK1, KAT2B, KAZN, KCNA5, KCNE2, KCNIP2, KCNJ13, KCNJ16, KCNK7, KCNMB2, KCNN2, KCTD11, KDM8,
KHK, KIF1C, KLC4, KLF10, KLF15, KLF2, KLF4, KLF8, KLF9, KLHDC2, KLHDC8A, KLHDC8B, KLHL15, KLK11, KLK12, KLK13, KLRB1, KPRP, KRCC1, KRT1, KRT15, KRT2, KRT20, KRT4, KRT6A,
KRT6B, KRT6C, KRT78, KRTAP3-3, KY, LANCL3, LCT, LDHD, LEAP2, LGALS7, LGALS7B, LGALS9, LGALS9B, LGALS9C, LGALSL, LGI3, LGI4, LHPP, LIN7B, LIPF, LMO3, LMOD3, LNX1, LPAR3, LRAT,
LRP10, LRRC10B, LRRC19, LRRC3, LRRC4, LRRC66, LRRC75A, LSS, LTB4R, LTB4R2, LTF, LVRN, LY6G6C, LY6H, LYNX1, LYNX1-SLURP2, LYPD3, LYRM9, LYVE1, MAB21L1, MAB21L3, MAB21L4, MAF, MAFF, MAGI3,
MAL, MALL, MAMDC2, MAOA, MAOB, MAP2K2, MAP3K20, MAP3K9, MAPK3, MAPKBP1, MAST4, MBOAT4, MCEE, ME1, MED11, MEF2B, MEGF9, MEI1, MEP1A, MEP1B, MFN2, MFSD2A, MGAM, MGLL, MGST3,
MICALL1, MICOS13, MIEF2, MIGA2, MINDY1, MKNK2, MLIP, MLLT11, MLYCD, MME, MOAP1, MOCS2, MOGAT2, MON1A, MPC1, MPI, MPL, MPP1, MPP7, MPZ, MPZL3, MRO, MROH8, MRPL33, MRPL34,
MRPL54, MS4A10, MS4A8, MSANTD1, MSMO1, MSRA, MST1, MST1L, MT1X, MT2A, MTARC2, MTFR1L, MTLN, MTTP, MTURN, MTUS2, MUC15, MUC21, MVK, MXD1, MXI1, MYL6, MYO15B, MYO1A, MYOC,
MYOM2, MYOT, MYOZ1, MYZAP, N4BP3, NAAA, NAALADL1, NAGS, NAP1L5, NAT8, NAT8B, NCAM1, NCCRP1, NCKAP5, NCOA4, NDEL1, NDRG1, NDRG2, NDRG4, NDUFA1, NDUFA11, NDUFA13, NDUFA2, NDUFB10, NDUFB7,
NDUFB8, NDUFS4, NDUFS7, NDUFV3, NEFL, NEFM, NEU4, NFE2L2, NFIL3, NGEF, NHERF1, NHERF4, NIBAN2, NIPAL1, NIPAL2, NIPAL4, NKAPL, NKIRAS1, NKX6-1, NKX6-2, NLRP6, NLRX1, NME4, NME5, NMRK1,
NOD2, NOP53, NOS1, NPAS1, NPAS4, NPC1L1, NR0B2, NR1I3, NR3C2, NR4A1, NR4A3, NRG2, NRG4, NRXN1, NSG1, NUCB2, NUDT16, NUDT22, NUDT7, OAT, OCEL1, OGDH, OPCML, OSBPL1A, OSCP1,
OSGIN1, OST4, OTOP3, OTUD1, P2RX2, P2RY1, P2RY14, P2RY2, PADI1, PAIP2B, PAOX, PAQR7, PARD6G, PAX9, PBLD, PBXIP1, PC, PCK1, PCK2, PCOLCE2, PCSK2, PDCD4, PDE4C, PDE6A, PDILT,
PDK2, PDK4, PDLIM2, PDXP, PDZD2, PDZD7, PDZRN4, PEBP1, PEBP4, PECR, PEPD, PER1, PER3, PERP, PEX11G, PEX19, PFDN5, PGA3, PGA4, PGA5, PGAM1, PGAM4, PGC, PGD, PGLYRP3,
PGM1, PGRMC2, PHF1, PHGR1, PHLDB3, PHLPP2, PHYH, PHYHD1, PI16, PIM1, PIN1, PINK1, PITPNM3, PITX1, PKP1, PLA2G12B, PLA2G4B, PLA2G4D, PLAC9, PLCD1, PLCD4, PLCL1, PLCXD1, PLD1, PLEKHH3,
PLEKHJ1, PLEKHM1, PLEKHN1, PLIN2, PLIN3, PLIN5, PLN, PLP1, PM20D1, PMM1, PMP2, PMVK, PNOC, POLR2J, POLR2J2, POLR2J3, POLR2M, PPL, PPM1A, PPM1L, PPP1CB, PPP1R13L, PPP1R14D, PPP1R15A, PPP1R1A,
PPP1R3C, PPP1R3G, PPP2R2C, PRADC1, PRAP1, PRB1, PRB2, PRB3, PRB4, PRDM1, PRDM8, PRDX5, PRH1, PRH2, PRIMA1, PRKG2, PRKN, PRRT4, PRSS27, PRXL2A, PSAPL1, PSCA, PSD, PTCHD1, PTF1A,
PTGDR2, PTGER4, PTGR1, PTGS1, PTK6, PTN, PTPN13, PXMP2, PYGM, RAB17, RAB1B, RAB1C, RAB27A, RAB30, RAB37, RAB38, RAB40A, RAB40AL, RAB40B, RAB5B, RABAC1, RABGGTA, RAET1E, RAET1G, RAET1L,
RANBP3L, RANBP9, RAP1A, RBKS, RBM20, RBP2, RBP7, RCAN2, RDH12, RDH5, REEP6, REP15, RERG, RETSAT, RFX2, RGS2, RGS5, RGS9BP, RHOB, RHOC, RHOV, RILP, RING1, RIOK3, RIPK4,
RMND5B, RNASE1, RNASE4, RND2, RND3, RNF11, RNF122, RNF141, RNF167, RNF186, RNF222, ROGDI, RORA, RORC, RPL36A, RPL36AL, RPLP1, RPRM, RPS25, RPS26, RPS26P11, RPS6KA5, RPTN, RRAGD, RSPH3,
RXRA, RXRG, S100A14, S100A16, S100A8, S100A9, S100B, S100G, S1PR5, SACK1A, SACK1C, SACK1G, SAR1B, SASH1, SAT2, SBDS, SBSN, SCAMP2, SCARA5, SCEL, SCGB2A1, SCGB2A2, SCIN, SCNN1B, SCNN1G,
SCRN2, SCUBE1, SCUBE2, SDCBP2, SEC11C, SEC14L2, SEC22C, SELENBP1, SELENOK, SELENOW, SEMA4A, SEMA6D, SEPTIN10, SEPTIN5, SERHL, SERHL2, SERP2, SERPINB1, SERPINB3, SERPINB4, SERTAD1, SERTAD3, SERTM1, SFN, SFRP5,
SFTPD, SGCG, SGK1, SGSM3, SH3BGR, SH3BGRL2, SH3GL1, SH3GL2, SH3GLB2, SHBG, SHF, SI, SIDT2, SIGLEC10, SIGLEC11, SIGLEC16, SIK1, SIRT2, SIRT4, SLC10A4, SLC10A6, SLC13A2, SLC13A4, SLC15A1, SLC16A6,
SLC16A9, SLC17A8, SLC22A17, SLC22A23, SLC22A4, SLC23A1, SLC23A3, SLC24A5, SLC25A20, SLC25A23, SLC25A34, SLC25A4, SLC25A42, SLC26A3, SLC26A7, SLC27A4, SLC27A6, SLC28A1, SLC29A1, SLC2A12, SLC2A2, SLC2A5, SLC30A10, SLC30A4, SLC35F1,
SLC35G1, SLC36A1, SLC37A4, SLC39A2, SLC3A1, SLC44A2, SLC46A1, SLC46A2, SLC47A1, SLC47A2, SLC48A1, SLC49A3, SLC51A, SLC51B, SLC52A1, SLC52A2, SLC5A1, SLC5A11, SLC5A4, SLC5A5, SLC5A9, SLC60A1, SLC67A1, SLC6A1, SLC6A19,
SLC6A4, SLC6A9, SLC7A3, SLC7A8, SLC7A9, SLC9A1, SLC9A4, SLPI, SMDT1, SMIM11, SMIM14, SMIM24, SMPD1, SNRPN, SNTA1, SNURF, SNX21, SNX24, SNX31, SOCS2, SOCS3, SORBS2, SORCS3, SOSTDC1, SOWAHA,
SOX15, SOX6, SPACA9, SPAG16, SPAG17, SPAG4, SPAG7, SPAG8, SPATA24, SPATA6, SPINK5, SPINK7, SPRR1A, SPRR3, SRSF5, SSBP2, SSR4, SST, SSTR1, SSUH2, STIM1, STK32B, STUB1, STX12, STX8,
SUCLG1, SULT1A1, SULT1A2, SULT1A3, SULT1A4, SULT1B1, SULT2B1, SURF1, SUSD2, SYNGR1, SYNPO2L, SYTL1, TAC3, TAFA4, TAGLN3, TAX1BP3, TBC1D10A, TBC1D17, TBX10, TBX6, TCEA3, TCEAL1, TCEAL3, TCEAL5, TCP11L2,
TDP2, TEF, TEN1, TENT5A, TENT5B, TENT5C, TESK2, TFAP2B, TFF1, TFF2, TGFBR3, TGM1, TGM3, THSD4, THTPA, TIAM1, TICAM1, TINCR, TIPARP, TKFC, TLE5, TM4SF20, TM4SF5, TM6SF2, TM7SF2,
TMED6, TMEM100, TMEM108, TMEM116, TMEM120A, TMEM134, TMEM150B, TMEM154, TMEM219, TMEM220, TMEM236, TMEM25, TMEM253, TMEM254, TMEM256, TMEM266, TMEM35A, TMEM37, TMEM38A, TMEM40, TMEM54, TMEM59, TMEM74, TMEM79, TMEM82,
TMEM8B, TMEM92, TMOD2, TMPRSS11D, TMPRSS15, TNFRSF17, TNFRSF1A, TNFSF12, TNFSF12-TNFSF13, TOB2, TOLLIP, TOM1, TOM1L2, TOMM7, TP53INP2, TP63, TPCN2, TPD52L1, TPM1, TPRG1, TPRG1L, TPSG1, TREH, TREX2, TRIM16,
TRIM16L, TRIM29, TRIM40, TRIM50, TRIOBP, TRIP10, TRPV3, TSC22D2, TSC22D3, TSLP, TSPAN5, TSPYL2, TST, TTC22, TTC36, TTC9, TUBAL3, TUBB2A, TUBG2, TUSC1, TXN2, TXNDC5, TXNIP, U2AF1L4, UBAP1,
UBE2J1, UBE2QL1, UBL3, UBXN6, UCN3, UFSP2, UGT1A1, UGT1A10, UGT1A7, UGT1A8, UGT1A9, UGT2B10, UGT2B11, UGT2B15, UGT2B17, UGT2B28, UGT2B4, UGT2B7, ULBP1, ULBP2, ULBP3, ULK3, UNC45B, UNC5D, UPK1A,
UPK3BL1, UQCR10, UQCR11, UQCRQ, USE1, USH1G, USP2, VAMP2, VAMP8, VEGFD, VILL, VIT, VSIG10L, VSIG2, VSIG8, VSIR, VSTM2A, WBP1, WBP2, WDR47, WNK1, WNT5B, XDH, XKR8, XPNPEP2,
YOD1, YPEL5, ZBTB16, ZBTB22, ZBTB7B, ZBTB7C, ZCWPW2, ZER1, ZFAND2B, ZFAND5, ZFP36, ZFYVE21, ZG16, ZNF185, ZNF219, ZNF365, ZNF395, ZNF426, ZNF488, ZNF536, ZNF688, ZNF750, ZNF784

Set: PMC8660849-41598 2021 3027 MOESM13 ESM.xlsx-Down common-Supplementary Table 2 Differentially Expressed Genes In STAD Subtypes
Study: PMC8660849
